Organism: Rattus norvegicus
Source: Gene Ontology annotations
Aspect: biological process
Evidence codes: IBA biological aspect of ancestor; IEA electronic annotation; IMP mutant phenotype; ISO sequence orthology

Genes annotated directly (6):
- Crtam (cytotoxic and regulatory T cell molecule): involved in, IBA; IEA; ISO
- Raet1d (retinoic acid early transcript delta): involved in, IMP PMID:16323246
- Il12b (interleukin 12B): involved in, IEA; ISO
- Klrk1 (killer cell lectin like receptor K1): involved in, IMP PMID:16323246
- LOC120098769 (retinoic acid early-inducible protein 1-gamma-like): involved in, IMP PMID:16323246
- Raet1ll1 (retinoic acid early transcript 1L like 1): involved in, IMP PMID:16323246

Genes annotated directly: involved in, ISO (4):
Cd226, Il12a, Nectin2, Pvr

GO term: positive regulation of natural killer cell mediated cytotoxicity directed against tumor cell target
Any process that activates or increases the frequency, rate, or extent of natural killer cell mediated cytotoxicity directed against tumor cell target.
Identifier: GO:0002860
Synonyms: up regulation of natural killer cell mediated cytotoxicity directed against tumor cell target; up-regulation of natural killer cell mediated cytotoxicity directed against tumor cell target; upregulation of natural killer cell mediated cytotoxicity directed against tumor cell target
Parent terms: is a positive regulation of natural killer cell mediated immune response to tumor cell; is a regulation of natural killer cell mediated cytotoxicity directed against tumor cell target; is a positive regulation of natural killer cell mediated cytotoxicity
Regulates: positively regulates natural killer cell mediated cytotoxicity directed against tumor cell target
